SYS1 (Homo sapiens): relations recorded in curated interaction databases

SYS1 interacts with ANKRD13D (BioGRID) [PMID 33961781]; BTNL9 (IntAct/BioGRID) [PMID 32296183]; COX6B1 (BioGRID) [PMID 33961781]; EBP (IntAct/BioGRID) [PMID 32296183]; ELOVL5 (IntAct/BioGRID) [PMID 32296183]; ERGIC3 (IntAct/BioGRID) [PMID 32296183]; FAIM (BioGRID) [PMID 33961781]; FCER1G (BioGRID) [PMID 32296183]; GLP1R (BioGRID) [PMID 28597972]; HSD17B11 (IntAct/BioGRID) [PMID 32296183]; IL3RA (IntAct/BioGRID) [PMID 32296183]; KIR2DS2 (BioGRID) [PMID 32296183]; KIR3DL3 (IntAct/BioGRID) [PMID 32296183]; MCFD2 (IntAct/BioGRID) [PMID 32296183]; MGST3 (IntAct/BioGRID) [PMID 32296183]; MRPS18B (IntAct/BioGRID) [PMID 32296183]; PSCA (BioGRID) [PMID 32296183]; PVR (IntAct/BioGRID) [PMID 32296183]; REEP5 (BioGRID) [PMID 33961781]; REEP6 (BioGRID) [PMID 33961781]; S100A7 (BioGRID) [PMID 33961781]; SDCBP (IntAct/BioGRID) [PMID 32296183]; SLC30A8 (IntAct/BioGRID) [PMID 32296183]; SLC35C2 (IntAct/BioGRID) [PMID 32296183]; SSX3 (BioGRID) [PMID 33961781].
SYS1 interacts with TM4SF19 (IntAct/BioGRID) [PMID 32296183]; TMEM248 (IntAct/BioGRID) [PMID 32296183]; TNFSF14 (IntAct/BioGRID) [PMID 32296183]; UQCC1 (BioGRID) [PMID 33961781].